Organism: Bos taurus
Source: Gene Ontology annotations
Aspect: biological process
Evidence codes: IBA biological aspect of ancestor; IEA electronic annotation; ISS sequence or structural similarity

Genes annotated directly (3):
- DOCK1 (dedicator of cytokinesis 1): involved in, IBA
- ITGB1 (integrin subunit beta 1): involved in, ISS
- ADAMTS5 (ADAM metallopeptidase with thrombospondin type 1 motif 5): involved in, IEA; ISS

Genes annotated directly: involved in, IEA (5):
- A0ABI0NYG5
- FER1L5 (fer-1 like family member 5)
- ADAMTS15 (ADAM metallopeptidase with thrombospondin type 1 motif 15)
- MYMK
- NPHS1 (NPHS1 adhesion molecule, nephrin)

Further genes annotated to more specific terms (3):
- CD81 (CD81 molecule)
- CD9 (CD9 molecule)
- PTGFRN (prostaglandin F2 receptor inhibitor)

GO term: myoblast fusion
A process in which non-proliferating myoblasts fuse to existing fibers or to myotubes to form new fibers. A myoblast is a mononucleate cell type that, by fusion with other myoblasts, gives rise to the myotubes that eventually develop into skeletal muscle fibers.
Identifier: GO:0007520
Parent terms: is a syncytium formation by cell-cell fusion; part of myotube differentiation
Child terms with annotated genes: myoblast fusion involved in skeletal muscle regeneration (3)
